Organism: Dictyostelium discoideum
Source: Gene Ontology annotations
Aspect: biological process
Evidence codes: IEA electronic annotation

Genes annotated directly (3):
- DDB_G0283865 (hypothetical protein): involved in, IEA
- bcs1lA (mitochondrial ATPase): involved in, IEA
- bcs1lB (mitochondrial ATPase): involved in, IEA

Further genes annotated to more specific terms (28):
- DDB_G0269546 (C2 calcium-dependent membrane targeting domain-containing protein)
- DDB_G0270196 (NIF domain-containing protein)
- DDB_G0286541 (hypothetical protein)
- DDB_G0291892 (hypothetical protein)
- DDB_G0292818 (Zim17-type zinc finger-containing protein)
- dnajc19 (mitochondrial import inner membrane translocase subunit 14)
- grpE (molecular chaperone)
- pex1 (peroxin 1)
- pex10 (RING zinc finger-containing protein)
- pex12 (RING zinc finger-containing protein)
- pex13 (SH3 domain-containing protein)
- pex14 (peroxin 14)
- pex2 (RING zinc finger-containing protein)
- pex4 (peroxin 4)
- pex5 (peroxin 5)
- pex6 (AAA ATPase domain-containing protein)
- pex7 (WD40 repeat-containing protein)
- romo1 (reactive oxygen species modulator)
- sec61a (SecY family protein)
- sec61b
- sec61g
- srp14-1 (signal recognition particle 14 kDa subunit)
- srp14-2 (signal recognition particle 14 kDa subunit)
- srp54 (signal recognition particle 54 kDa subunit)
- timm16 (mitochondrial import inner membrane translocase subunit 16)
- timm17 (mitochondrial import inner membrane translocase subunit 17)
- tom40 (mitochondrial porin)
- tom7 (translocase of outer mitochondrial membrane)

GO term: protein transmembrane transport
The process in which a protein is transported across a membrane.
Identifier: GO:0071806
Synonyms: protein membrane transport
Parent terms: is a protein transport; is a transmembrane transport
Child terms with annotated genes: intracellular protein transmembrane transport (28)
